Organism: Canis lupus familiaris
Source: Gene Ontology annotations
Aspect: molecular function
Evidence codes: IBA biological aspect of ancestor; IEA electronic annotation

Genes annotated directly (4):
- A0A8I3MVQ9: enables, IBA
- NEDD4 (NEDD4 E3 ubiquitin protein ligase): enables, IEA
- PIN1 (peptidylprolyl cis/trans isomerase, NIMA-interacting 1): enables, IEA
- YWHAE (tyrosine 3-monooxygenase/tryptophan 5-monooxygenase activation protein epsilon): enables, IBA

Further genes annotated to more specific terms (5):
- LEO1 (LEO1 homolog, Paf1/RNA polymerase II complex component)
- PCIF1 (phosphorylated CTD interacting factor 1)
- RTF1 (RTF1 homolog, Paf1/RNA polymerase II complex component)
- SCAF4 (SR-related CTD associated factor 4)
- SCAF8 (SR-related CTD associated factor 8)

GO term: phosphoserine residue binding
Binding to a phosphorylated serine residue within a protein.
Identifier: GO:0050815
Parent terms: is a protein phosphorylated amino acid binding
Child terms with annotated genes: RNA polymerase II C-terminal domain phosphoserine binding (5)
